porphyrin-containing compound metabolic process
Dictyostelium discoideum, Gene Ontology annotations

The chemical reactions and pathways involving any member of a large group of derivatives or analogs of porphyrin. Porphyrins consists of a ring of four pyrrole nuclei linked each to the next at their alpha positions through a methine group.

Identifier: GO:0006778
Parent terms: is a tetrapyrrole metabolic process
Child terms with annotated genes: porphyrin-containing compound biosynthetic process (11); heme metabolic process (9); uroporphyrinogen III metabolic process (1)
Aspect: biological process
Evidence codes: IEA electronic annotation

Genes annotated directly (1):
- hemE (uroporphyrinogen decarboxylase): involved in, IEA

Further genes annotated to more specific terms (10):
- cox10 (UbiA prenyltransferase family protein)
- coxA (cytochrome c oxidase assembly protein)
- DDB_G0280411 (hypothetical protein)
- hemA (5-aminolevulinate synthase)
- hemB (delta-aminolevulinate dehydratase)
- hemC (hydroxymethylbilane synthase)
- hemD (hypothetical protein)
- hemF (coproporphyrinogen III oxidase)
- hemG (protoporphyrinogen oxidase)
- hemH (hypothetical protein)
